Transcription factor: FOSB (FosB proto-oncogene, AP-1 transcription factor subunit)
Species: Homo sapiens
Database: TFLink, small- and large-scale evidence

Targets (2701):
AAGAB, ABCA1, ABCA10, ABCB9, ABCC3, ABCE1, ABCF1, ABCG1, ABHD12, ABHD16A, ABI3, ABITRAM, ABL2, ABT1, ACAA2, ACACB, ACADM, ACADVL, ACAP3, ACIN1, ACOT7, ACP6, ACRBP, ACSL3, ACSM3,
ACSS2, ACTB, ACTN1, ACTN4, ACTR1B, ACTR3C, ACVR1, ACVRL1, ACYP2, ADAM19, ADAMTS6, ADAMTSL4, ADAP1, ADAP2, ADAT3, ADCY4, ADCY7, ADCY9, ADD3, ADGRB2, ADGRF2P, ADGRF5, ADGRG1, ADGRG3, ADIPOR1,
ADIPOR2, ADISSP, ADM, ADNP2, ADORA1, ADRA1D, ADRM1, ADTRP, AEBP1, AFAP1, AFDN, AFF1, AFG2B, AFG3L2, AGAP1, AGAP3, AGBL3, AGO1, AGPAT1, AGPAT4, AGPAT5, AGRN, AHCYL1, AHCYL2, AHI1,
AHNAK, AHNAK2, AIF1L, AIFM3, AIMP1, AIRE, AIRIM, AKAP1, AKIRIN2, AKNA, AKR1D1, AKR7A2, AKT3, ALAD, ALDH2, ALDH5A1, ALDOA, ALG12, ALG2, ALKBH8, ALOX12, ALOX5AP, ALOXE3, ALPK2, AMD1,
AMN1, AMOTL1, AMPD2, AMPD3, AMT, ANAPC10, ANAPC15, ANAPC7, ANK3, ANKMY1, ANKRD11, ANKRD12, ANKRD17, ANKRD24, ANKRD28, ANKRD42, ANKRD46, ANO10, ANO8, ANTXR1, ANXA11, ANXA2, ANXA3, ANXA5, AOPEP,
AOX1, AP1G1, AP1M1, AP2M1, AP2S1, AP3M2, AP3S2, AP4B1, AP4M1, AP4S1, APBA2, APBB3, APCDD1L, APLNR, APOBEC3B, APOBEC3C, APOBEC3D, APOBR, APOL2, APOM, APOO, APTX, AQP1, ARAP1, ARAP3,
ARC, ARF1, ARF4, ARG2, ARHGAP10, ARHGAP18, ARHGAP21, ARHGAP25, ARHGAP44, ARHGAP9, ARHGEF18, ARHGEF2, ARHGEF40, ARHGEF6, ARID1A, ARID1B, ARID5B, ARIH1, ARIH2, ARL14EPL, ARL16, ARMC2, ARNT2, ARPC1A, ARPC2,
ARPP19, ARRDC1, ARRDC2, ARVCF, ASAP1, ASB3, ASB8, ASCC2, ASF1B, ASH2L, ASIC1, ASIC4, ASNS, ASXL1, ATF3, ATF4, ATF5, ATG101, ATG13, ATG16L2, ATG5, ATG9B, ATN1, ATOSB, ATP10A,
ATP11A, ATP1A1, ATP2C1, ATP5MC2, ATP5ME, ATP5MF, ATP5MF-PTCD1, ATP5MK, ATP5PB, ATP6V0A1, ATP6V0D1, ATP6V0D2, ATP6V1A, ATP6V1B1, ATP6V1G2, ATP6V1G2-DDX39B, ATP8B3, ATP8B4, ATPAF1, ATPAF2, ATXN2L, AXL, AZGP1, B3GALNT2, B3GAT3,
B3GNT6, B4GALT1, B4GALT5, BAALC, BABAM1, BACE2, BACH1, BACH2, BAG3, BAG6, BAIAP2, BANF1, BANP, BBC3, BBOF1, BBS7, BCAR1, BCAR3, BCCIP, BCL2, BCL2A1, BCL2L13, BCL3, BCL6, BCL9L,
BCR, BCS1L, BDH1, BDKRB1, BEND6, BEST1, BEST3, BFSP1, BHLHA9, BICRA, BIN1, BIRC7, BLOC1S2, BLOC1S3, BLVRB, BMAL1, BMP1, BNIP3L, BPHL, BRAF, BRD1, BRD2, BRINP2, BROX, BRWD1,
BRWD3, BTNL8, BUB3, BUD31, BYSL, BZW2, C11orf71, C12orf57, C14orf93, C16orf95, C19orf12, C19orf38, C19orf47, C1orf116, C1orf198, C1orf210, C1orf216, C1orf226, C1orf50, C1orf74, C1QTNF6, C22orf46P, C2CD3, C2CD4D, C2orf92,
C3, C3AR1, C3orf86P, C4orf33, C4orf36, C5AR1, C6orf136, C6orf89, C8orf44, C8orf58, C8orf74, C9orf72, CA11, CA13, CABP1, CACNA1A, CACNA1C, CACNG7, CALCOCO1, CALHM3, CALR3, CAMK2B, CAMKK2, CAMTA1, CAMTA2,
CAPN1, CAPN2, CAPN3, CAPNS1, CARD10, CARD14, CARD6, CARD9, CARS2, CASP8, CASP9, CASS4, CAST, CASTOR3P, CATSPER1, CBR3, CBR4, CCDC116, CCDC12, CCDC121, CCDC136, CCDC146, CCDC15, CCDC159, CCDC18,
CCDC180, CCDC28B, CCDC70, CCDC71L, CCDC85C, CCDC88A, CCDC88B, CCDC90B, CCDC91, CCL24, CCL3L1, CCL5, CCNB3, CCND3, CCNI, CCNJL, CCNL2, CCNYL1, CCR7, CCRL2, CCSER2, CCT5, CCT6A, CCT6B, CCT8,
CD151, CD163L1, CD274, CD2AP, CD2BP2, CD320, CD3D, CD40, CD44, CD53, CD55, CD59, CD63, CD68, CD70, CDADC1, CDC14B, CDC34, CDC42BPB, CDC42EP1, CDC42SE1, CDC50A, CDH17, CDHR4, CDK11A,
CDK11B, CDK15, CDK4, CDK5, CDK5RAP2, CDK5RAP3, CDKN2C, CDV3, CDYL, CECR2, CELF1, CELF2, CELF3, CELSR1, CELSR2, CEMP1, CENATAC, CENPT, CEP120, CEP135, CEP164, CEP350, CEP68, CEP85L, CEP95,
CERCAM, CERT1, CFAP161, CFAP251, CFAP68, CFDP1, CFLAR, CGB2, CHD1, CHD9, CHDH, CHEK2, CHI3L2, CHID1, CHIT1, CHLSN, CHMP3, CHP1, CHPF, CHPT1, CHRM4, CHRNB4, CHST11, CIAO3, CIB1,
CIB4, CIC, CIMAP1C, CIRBP, CIT, CITED2, CIZ1, CLASP1, CLCF1, CLCN3, CLCN6, CLCNKB, CLDN12, CLDN14, CLDN4, CLDN5, CLDN6, CLDN7, CLDND1, CLEC2D, CLIC1, CLIC4, CLIP1, CLIP2, CLK1,
CLMB, CLMP, CLN3, CLN8, CLNS1A, CLP1, CLPTM1L, CLPX, CLSTN1, CLU, CMC1, CMC2, CMIP, CMSS1, CNDP2, CNEP1R1, CNGA1, CNIH3, CNKSR1, CNOT12, CNOT2, CNPPD1, CNR2, CNTRL, CNTROB,
COG2, COG4, COG5, COL16A1, COL1A1, COL6A1, COLGALT1, COMMD9, COMT, COPA, COPS4, COPS5, COPS6, COQ10B, COQ5, COQ8B, COQ9, CORO1A, CORO1C, CORO2B, CORO7, COTL1, COXFA4L2, CP, CPA4,
CPA6, CPEB1, CPED1, CPM, CPNE2, CPNE7, CPOX, CPQ, CPSF4, CPT1C, CPVL, CRBN, CREB3L1, CREB3L2, CREB5, CREBBP, CREBZF, CREG2, CRELD1, CREM, CRK, CRKL, CRTAP, CRTC3, CRYGN,
CRYGS, CRYL1, CRYM, CRYZ, CRYZL1, CSAD, CSDE1, CSF1R, CSF3R, CSMD1, CSNK1A1, CSNK1D, CSNK1E, CSTF3, CTH, CTIF, CTNNA1, CTNNBIP1, CTNS, CTSB, CTSF, CTSS, CTTN, CTTNBP2, CUEDC1,
CUL7, CUX1, CXCL16, CXCL8, CXorf65, CYB5D2, CYB5R1, CYBC1, CYCS, CYFIP1, CYP19A1, CYP2W1, CYP3A4, CYP3A5, CYRIB, CYTH1, CYTH4, CZIB, DAAM1, DAB2IP, DAGLA, DAGLB, DAXX, DAZAP1, DBNDD1,
DCAF8, DCBLD1, DCLRE1B, DCST2, DCSTAMP, DCTN4, DDB1, DDB2, DDI2, DDIT4, DDR1, DDX10, DDX3X, DDX46, DDX5, DDX54, DDX59, DEAF1, DEDD, DEDD2, DEFB135, DENND1B, DENND2B, DENND4A, DENR,
DGKG, DGKZ, DGUOK, DHDDS, DHRS13, DHRS3, DHRS9, DHTKD1, DHX29, DIO1, DIP2C, DISC1, DIXDC1, DLEC1, DLG4, DLG5, DLX4, DMAC2L, DMKN, DMXL1, DMXL2, DNAAF5, DNAH10OS, DNAH12, DNAJA3,
DNAJB2, DNAJB4, DNAJB5, DNAJB8, DNAJC16, DNAJC2, DNAJC27, DNASE1, DNASE1L1, DNASE1L3, DNM1, DNMT1, DNMT3A, DOCK2, DOCK5, DOCK6, DOCK8, DOLK, DPEP1, DPP9, DPY19L2, DPYSL5, DRD2, DSCAML1, DSCR4,
DSCR8, DSE, DSN1, DSTN, DSTYK, DTNBP1, DTWD1, DUSP1, DUSP10, DUSP13B, DUSP14, DUSP21, DUSP22, DUSP28, DUSP3, DVL2, DXO, DYNC1I2, DYNC1LI2, DYRK3, DYSF, DZIP1L, E2F6, EBI3, EBNA1BP2,
ECE1, ECH1, ECHDC2, ECM1, ECPAS, EDEM1, EEF1A1, EEF1A2, EEF1AKMT3, EEF2, EEF2K, EEPD1, EFCAB5, EFHB, EFL1, EFR3A, EGF, EGFL8, EHD1, EHD2, EHF, EIF1AD, EIF1AX, EIF2B3, EIF3D,
EIF3E, EIF3J, EIF3M, EIF4A3, EIF4E, EIF4EBP3, EIF4H, EIF5, EIF6, EIPR1, ELF1, ELK4, ELL2, ELMO2, ELMOD3, ELOVL1, ELOVL5, ELOVL7, ELP1, ELP2, ELP3, EMG1, EMILIN2, EML2, EMP1,
ENAH, ENKUR, ENO1, ENO3, ENOSF1, ENTPD6, ENTR1, EPAS1, EPB41, EPB41L1, EPHA2, EPN1, EPN3, EPS15L1, EPS8L1, EPS8L2, ERAP2, ERBB3, ERC1, ERCC1, ERCC4, ERI1, ERMAP, ESRRA, ESS2,
ESYT1, ESYT2, ETNK1, ETNK2, ETS1, ETV2, ETV6, EVA1C, EVC, EVI2A, EVI2B, EVI5, EVL, EXD1, EXD3, EXO1, EXOC3L1, EXOC7, EXTL3, EYA1, F2RL2, F3, FAAP100, FAAP20, FABP3,
FABP6, FADD, FAF1, FAH, FAM131A, FAM13A, FAM174C, FAM180A, FAM193A, FAM204A, FAM20C, FAM227B, FAM3C, FAM8A1, FANCA, FANCI, FANK1, FAR1, FASTKD3, FAXDC2, FBLN2, FBN1, FBRS, FBXL13, FBXL2,
FBXO15, FBXO24, FBXO27, FBXO3, FBXO38, FBXO39, FBXO5, FBXO7, FCGR2A, FCRLA, FCRLB, FCSK, FDXACB1, FDXR, FEM1A, FER, FERMT3, FEZ2, FGD2, FGF1, FGF5, FGGY, FH, FHAD1, FHIP1B,
FHIP2B, FHL2, FHL3, FJX1, FKBP15, FKBP1A, FKBP2, FKBP8, FKBPL, FLI1, FLNB, FLNC, FLVCR2, FMC1, FMO4, FN1, FNBP1, FNIP2, FOLR1, FOSB, FOSL1, FOSL2, FOXJ3, FOXK2, FOXN2,
FOXN3, FOXO6, FOXP1, FRMD3, FRY, FSD1, FTSJ3, FUBP3, FUNDC2, FXYD2, FXYD5, FXYD6, FYRD1, G6PC3, GAB3, GABARAPL1, GABPB1, GABPB2, GADD45A, GADD45B, GAL, GALE, GALK2, GALNS, GALNT11,
GALNT12, GALNT2, GAPDH, GARS1, GAS7, GATA2, GATA3, GATAD2A, GATAD2B, GATB, GBA1, GBE1, GBP2, GCLM, GCN1, GCNT2, GDF15, GDF9, GDPD3, GDPD4, GDPGP1, GEM, GEMIN8, GIGYF1, GIGYF2,
GINM1, GINS4, GIPR, GJB2, GLB1, GLB1L2, GLDN, GLG1, GLI3, GLIPR1, GMCL1, GMDS, GMEB1, GMNN, GNAI2, GNAI3, GNAZ, GNB1L, GNB5, GNG4, GNG5, GNGT2, GNPAT, GNPDA1, GOLGA6L2,
GOLPH3L, GON4L, GOSR1, GPAA1, GPAT3, GPBAR1, GPBP1, GPD2, GPER1, GPHRA, GPHRB, GPI, GPN1, GPNMB, GPR107, GPR108, GPR132, GPR161, GPR183, GPR3, GPR39, GPR85, GPRC5C, GPSM1, GPX5,
GRAMD2B, GRAMD4, GRAP2, GREB1, GRHPR, GRIP2, GRM8, GRSF1, GSAP, GSE1, GSTO1, GTF2B, GTF2F2, GTF2H1, GTF2H4, GTF3C1, GTPBP2, GTPBP3, GTPBP4, GTSF1, GTSF1L, GUSB, GYS1, GZF1, GZMB,
H2BC15, H3-3A, H4C1, HAGHL, HAUS4, HAUS8, HBP1, HCRT, HDAC1, HDAC3, HDAC5, HDAC7, HDDC2, HDGF, HDGFL3, HDLBP, HEATR5A, HECA, HECW2, HELQ, HELZ, HEMGN, HERC3, HERPUD2, HES2,
HES4, HEXB, HGD, HGS, HGSNAT, HIBCH, HIGD2A, HILPDA, HINT3, HIRA, HIRIP3, HIVEP3, HJURP, HK1, HKDC1, HLA-A, HLA-DMA, HLA-DPB1, HLA-G, HM13, HMBS, HMGB1, HMGXB3, HNF4A, HNRNPH1,
HOMER1, HOXB9, HOXC10, HPS5, HR, HSCB, HSD17B11, HSF1, HSP90AB1, HSPA9, HSPB7, HSPBAP1, HTATIP2, HTT, IBTK, ICAM2, ID1, IDS, IER3, IFI16, IFIT2, IFNGR1, IFRD1, IFT122, IFT38,
IFT46, IFT57, IFT88, IGF1R, IGF2BP2, IGF2BP3, IGFBP6, IGLV1-47, IGLV1-51, IGLV10-54, IGLV3-22, IGLV3-32, IGLV9-49, IKBKE, IKBKG, IKZF1, IL10, IL10RA, IL11RA, IL15RA, IL17RC, IL18RAP, IL19, IL1A, IL1R1,
IL21R, IL23A, IL31RA, IL33R, IL4I1, IL4R, IL6R, ILK, ILRUN, ING1, INHA, INHBE, INO80E, INPP5B, INSIG1, INSIG2, INTS11, INTS2, INTS3, INTS4, IPO5, IQCH, IQCN, IQGAP2, IQSEC3,
IRF2BP2, IRF9, IRX4, ISCA1, ISG15, ISG20L2, IST1, ITFG2, ITGA3, ITGA5, ITGAX, ITGB1, ITGB1BP2, ITM2C, ITPKC, ITPR1, ITPR2, ITSN1, IVNS1ABP, JADE2, JAK2, JAZF1, JMJD1C, JOSD1, JOSD2,
JRK, JUNB, KANSL3, KARS1, KATNBL1, KATNIP, KBTBD2, KBTBD6, KBTBD7, KBTBD8, KCNAB1, KCNH2, KCNIP2, KCNK1, KCNMB3, KCNN4, KCNQ2, KCP, KCTD10, KCTD20, KDELR3, KDM1A, KDM4B, KEAP1, KHDRBS3,
KHK, KIAA0319, KIAA0319L, KIAA0930, KIAA1217, KICS2, KIF1B, KIF21B, KIF2C, KIFC3, KLC1, KLC4, KLF4, KLF6, KLHDC10, KLHDC3, KLHDC8A, KLHDC8B, KLHL12, KLHL2, KLHL21, KLK10, KLK8, KPNA2, KPNA4,
KPNA7, KRABD3, KRCC1, KRT15, KRT18, KRT7, KRT78, KRT8, KRT80, KRTAP2-3, KRTAP2-4, KRTAP4-2, KRTCAP3, KSR1, KXD1, KYAT1, KYAT3, L3MBTL3, LAG3, LAMA2, LAMB1, LAMB3, LAMC1, LAMC2, LAMTOR1,
LAMTOR4, LAMTOR5, LAPTM4B, LARP1, LARS1, LAT, LATS1, LBX2, LCA5, LCA5L, LDAF1, LDB2, LDHA, LDLRAD1, LDLRAD3, LDLRAP1, LEKR1, LEMD1, LENEP, LENG8, LETM2, LETMD1, LGALS12, LGALS3, LGALSL,
LHX6, LIG1, LIMK1, LIMS1, LINC02898, LINGO3, LLGL2, LMAN1L, LMNA, LMNB1, LMO2, LMTK1, LNPK, LNX2, LONRF1, LONRF3, LPXN, LRBA, LRCH4, LRP1, LRP5, LRRC2, LRRC41, LRRC46, LRRC59,
LRRC7, LRRC8A, LRRC8B, LRRC8E, LRRFIP2, LSM10, LSM14A, LSM4, LSP1, LSR, LTA4H, LTAP1, LTBP1, LTBP4, LUZP1, LY6G6C, LY6K, LYAR, LYPLA2, LYVE1, LYZL6, LZTFL1, MAB21L3, MACF1, MAD1L1,
MAD2L2, MAFF, MAFK, MAJIN, MAML2, MAN2A2, MAP1S, MAP2K5, MAP3K20, MAP3K4, MAP3K7, MAP3K7CL, MAP3K8, MAP4, MAP7D1, MAP7D3, MAPK13, MAPK3, MAPK6, MAPK8IP1, MAPRE2, MARCHF3, MARF1, MARK2, MARS1,
MASP2, MAST1, MAST2, MAST4, MATCAP1, MATCAP2, MBD3, MBLAC1, MBOAT7, MCAM, MCC, MCCC2, MCF2L, MCFD2, MCL1, MCM10, MCM4, MCUB, MDC1, MDH1B, MDH2, MDK, ME1, MEA1, MECP2,
MECR, MED1, MED12, MED15, MED17, MED20, MED21, MED28, MED8, MEF2C, MEFV, MEIS3, MESD, METAP2, METRNL, METTL13, METTL25B, MFAP2, MFF, MFHAS1, MFN2, MFSD1, MFSD11, MFSD12, MFSD2B,
MGAT3, MGAT4B, MGAT5B, MGRN1, MGST3, MIA2, MIB2, MICAL2, MICALL1, MICOS10, MICOS10-NBL1, MIDEAS, MIDN, MIGA2, MILR1, MIMS1, MINDY2, MIOX, MIR9-1HG, MIS18A, MITF, MIX23, MLKL, MMP11, MMP19,
MMP24OS, MMP9, MNMIP1, MPDU1, MPG, MPO, MPP1, MPP3, MPPE1, MPRIP, MPZ, MRFAP1, MROH1, MROH8, MRPL10, MRPL34, MRPL40, MRPL46, MRPL55, MRPS15, MRPS18A, MRPS18B, MRPS18C, MRPS24, MRPS25,
MRTFA, MS4A3, MSANTD2, MSANTD3, MSANTD4, MSH2, MSH5, MSRB1, MST1, MT2A, MTERF3, MTHFD1L, MTHFD2, MTHFR, MTMR2, MTMR4, MTRR, MVB12B, MXD1, MXD3, MXRA7, MYADM, MYC, MYDGF, MYEOV,
MYG1, MYH2, MYH9, MYL12A, MYL2, MYL5, MYL6, MYL6B, MYO15B, MYO18B, MYO1B, MYO1F, MYO5B, MYO9B, MYOF, MYOM3, NAA10, NAA15, NAA16, NAA35, NAB2, NACA, NADK, NAF1, NAIF1,
NAMPT, NANOS3, NAP1L1, NAP1L4, NAPG, NAPSA, NAV2, NBEAL1, NBEAL2, NCBP3, NCF2, NCF4, NCOA7, NCOR2, NCR1, NCSTN, NDEL1, NDRG1, NDRG3, NDRG4, NDST1, NDUFA12, NDUFA5, NDUFB2, NDUFB5,
NDUFB7, NDUFV2, NDUFV3, NEDD4L, NEK2, NEK6, NEMP1, NEU1, NF1, NFAT5, NFATC1, NFE2, NFIA, NFIL3, NFKB1, NFKBIE, NFKBIL1, NFYC, NGEF, NGLY1, NHEJ1, NHERF2, NIBAN2, NINJ2, NIPAL1,
NKAIN1, NKG7, NKPD1, NKTR, NLK, NLRP2, NLRX1, NME1, NME2, NMRAL1, NNMT, NOAZFP, NOL11, NOL12, NOL7, NOL9, NOM1, NOP10, NOP16, NOP58, NOP9, NOS3, NOSTRIN, NPAS1, NPL,
NPLOC4, NPR1, NPTN, NQO2, NR1D1, NR1D2, NR1H2, NR1I3, NR4A3, NR6A1, NRBF2, NRBP1, NREP, NRP2, NSMAF, NSMCE2, NSRP1, NSUN4, NT5DC2, NT5DC3, NTMT1, NUBPL, NUCKS1, NUDT18, NUDT3,
NUF2, NUMA1, NUMB, NUP153, NUP188, NUP210L, NUP214, NUP43, NUP54, NUP98, NUSAP1, NUTM1, NXN, OBSL1, OCIAD1, ODAPH, OGDH, OGFOD2, OGT, OPN4, OR56A1, ORC1, OSBPL2, OSBPL7, OSGIN1,
OSM, OSR2, OTUD3, OTUD6B, OVGP1, OXSM, P2RX6, P2RY6, P4HA2, PABIR3, PABPC4, PACC1, PACRG, PACSIN1, PACSIN2, PADI4, PAEP, PAK1, PAK6, PALD1, PALM3, PAN2, PANK4, PAPLN, PARL,
PARN, PARP10, PARP12, PARVA, PARVB, PARVG, PAX8, PAXBP1, PAXX, PBRM1, PBX1, PCBP2, PCGF1, PCGF5, PCID2, PCIF1, PCLAF, PCMT1, PDAP1, PDE12, PDE1B, PDE2A, PDE4A, PDGFA, PDK2,
PDLIM1, PDLIM4, PDLIM5, PDLIM7, PDP1, PDPK1, PDSS2, PDXK, PDZK1, PDZK1IP1, PEAK1, PES1, PEX5, PFDN1, PFKFB1, PFKFB2, PFKFB4, PFKP, PFN1, PFN2, PGAP2, PGAP3, PGK1, PHACTR1, PHACTR4,
PHB2, PHF12, PHF19, PHF8, PHLDA2, PHLDB1, PHTF1, PHYHIP, PI16, PI4KA, PICALM, PIGR, PIH1D1, PIK3AP1, PIK3C2B, PIK3CD, PIK3R1, PIM1, PIM3, PINX1, PIP5K1C, PIPOX, PIR, PISD, PITPNC1,
PITPNM2, PIWIL2, PKD1L2, PKIG, PKM, PKP3, PLA2G6, PLAAT4, PLAT, PLAU, PLAUR, PLB1, PLCG1, PLCXD1, PLD1, PLD3, PLEC, PLEKHA7, PLEKHB2, PLEKHG4, PLEKHG4B, PLEKHG5, PLEKHJ1, PLEKHM1, PLEKHN1,
PLEKHO1, PLG, PLK1, PLK3, PLPP3, PLTP, PLXNA4, PMPCA, PNISR, PNMT, PNP, PNPLA1, PNPLA6, PNRC2, POC1A, POLA2, POLD4, POLK, POLL, POLM, POLR1D, POLR1G, POLR1H, POLR2B, POLR2M,
POM121C, POP4, POR, POU2F3, PPA2, PPCDC, PPFIBP1, PPM1F, PPP1R10, PPP1R13B, PPP1R13L, PPP1R14B, PPP1R18, PPP1R37, PPP1R42, PPP1R7, PPP2CB, PPP2R1A, PPP2R2A, PPP2R2C, PPP2R5B, PPP4R1, PPP6R1, PRC1, PRCC,
PRCD, PRDM1, PRDM10, PRDM11, PRDX1, PRKCE, PRKCH, PRKDC, PRMT9, PRNP, PRORP, PROSER2, PROX2, PRP4K, PRPF38A, PRPSAP1, PRR5L, PRR9, PRRC1, PRXL2C, PSAP, PSAT1, PSMA5, PSMC2, PSMC5,
PSMC6, PSMD1, PSMD11, PSMD2, PSMD5, PSMD9, PSME2, PSORS1C1, PSTPIP2, PTCD1, PTCH1, PTGES3, PTMA, PTOV1, PTP4A2, PTPA, PTPN1, PTPN22, PTPN23, PTPRF, PTPRH, PTPRN, PTS, PTTG1, PURB,
PXN, PXT1, QPCT, QPCTL, QTGAL, R3HDM2, RAB11A, RAB11B, RAB11FIP5, RAB13, RAB1A, RAB34, RAB3A, RAB3D, RAB4B, RAB5IF, RAB7A, RAB7B, RABGAP1L, RABGEF1, RAD52, RAET1L, RAI14, RALB, RALGAPB,
RAN, RAPGEF3, RASGEF1B, RASGEF1C, RASIP1, RASL10B, RASSF4, RBBP4, RBBP5, RBM25, RBM7, RBMXL1, RBPJ, RBSN, RC3H1, RC3H2, RCAN1, RCC1, RDH13, RDM1, RDX, RELN, REPIN1, RERE, RETREG2,
REXO2, RFESD, RFFL, RFT1, RFX2, RGS2, RGS3, RGS4, RGS5, RGS9, RHBDF1, RHBDL3, RHEB, RHOBTB2, RHOBTB3, RHOC, RHOG, RHOQ, RHOT1, RHPN2, RIC8A, RIC8B, RIF1, RIIAD1, RIMKLA,
RIMOC1, RIMS1, RINT1, RLF, RMC1, RMI2, RMND1, RNASE1, RNASE7, RNASEL, RND1, RNF10, RNF11, RNF123, RNF139, RNF145, RNF175, RNF182, RNF183, RNF212B, RNF214, RNF215, RNF217, RNF224, RNF43,
RNF44, RNMT, RNPEPL1, RO60, ROCK2, RP1L1, RPA2, RPAP3, RPL10, RPL14, RPL23A, RPL24, RPL3, RPL37, RPL5, RPL7L1, RPN2, RPP21, RPRD1B, RPS11, RPS12, RPS20, RPS26, RPS4X, RPS5,
RPS6KA1, RPS8, RRAGC, RRAS, RRAS2, RRM2, RRP1, RSBN1, RSPH14, RSRC2, RTL10, RTL9, RTN3, RTN4, RTN4R, RUNX1, RUNX2, RUVBL2, RXRB, RYR3, S100A10, S100A11, S100A13, S100A16, S100A2,
S100A3, S100A5, S100Z, SACK1A, SACK1G, SAMD4A, SAMD7, SAMM50, SAMSN1, SAP30BP, SARAF, SAT1, SATB2, SAXO2, SAXO5, SBDS, SBNO2, SBSN, SCAMP4, SCARA5, SCARB1, SCARF1, SCFD1, SCG3, SCG5,
SCLT1, SCMH1, SCNN1D, SCOC, SCRT2, SCUBE2, SCYL3, SDCBP2, SDCCAG8, SDF2, SDF2L1, SDSL, SEC14L1, SEC14L2, SEC23B, SEC24D, SEC31A, SEC31B, SEC61B, SECISBP2L, SELENOH, SELENOT, SEM1, SEMA3B, SEMA5A,
SEMA5B, SEPTIN1, SEPTIN5, SEPTIN9, SERINC3, SERP1, SERPINA1, SERPIND1, SERPINE1, SERTAD2, SERTAD3, SESN2, SET, SETD1A, SETD5, SF3A2, SFN, SFPQ, SFR1, SFT2D1, SFT2D3, SFTPA2, SFTPC, SGK1, SGK2,
SGMS1, SGMS2, SGSM3, SH2D1B, SH2D5, SH2D6, SH3BGR, SH3BGRL3, SH3BP2, SH3RF1, SH3RF2, SHC1, SHC4, SHISAL1, SIAH2, SIGLECL1, SIK3, SIRT5, SIRT7, SKA1, SKAP2, SLAIN2, SLAMF7, SLAMF9, SLC11A2,
SLC12A6, SLC12A8, SLC16A5, SLC1A3, SLC20A2, SLC22A11, SLC22A23, SLC22A4, SLC22A5, SLC24A2, SLC25A12, SLC25A22, SLC25A25, SLC25A28, SLC25A29, SLC25A3, SLC25A33, SLC25A37, SLC25A45, SLC26A4, SLC26A8, SLC2A12, SLC2A14, SLC30A5, SLC35A2,
SLC35A3, SLC35A4, SLC35B2, SLC35B4, SLC35D4, SLC35G2, SLC36A1, SLC38A2, SLC38A8, SLC39A13, SLC39A14, SLC3A2, SLC41A2, SLC45A4, SLC49A3, SLC49A4, SLC4A1, SLC4A3, SLC50A1, SLC51B, SLC5A6, SLC66A1, SLC67A1, SLC6A12, SLC6A6,
SLC6A8, SLC8B1, SLC9A1, SLC9A6, SLC9A8, SLC9D1, SLCO2B1, SLFN12, SLMAP, SLU7, SLX9, SMAD3, SMAD7, SMAGP, SMARCA2, SMARCA4, SMARCAL1, SMARCC1, SMCO4, SMG6, SMIM10, SMIM10L1, SMIM13, SMIM14, SMIM3,
SMIM36, SMKR1, SMTN, SMYD3, SNAP47, SNCG, SND1, SNORC, SNRNP48, SNU13, SNX29, SNX5, SNX8, SOCS5, SORBS1, SORBS3, SORD, SORT1, SOX6, SOX7, SP100, SP140L, SP6, SPACA5, SPAG1,
SPAG5, SPARC, SPATA12, SPATA2, SPATS2, SPC24, SPCS2, SPDYC, SPEG, SPHK1, SPINK13, SPIRE1, SPIRE2, SPMIP8, SPOCD1, SPOCK2, SPOP, SPPL2A, SPRED2, SPRR3, SPSB1, SPSB2, SPTA1, SPTBN4, SPTBN5,
SPTY2D1, SQLE, SQSTM1, SRC, SRD5A3, SREBF1, SREBF2, SRP68, SRP72, SRP9, SRPX2, SRRM1, SSBP3, SSC5D, SSH1, SSMEM1, SSUH2, SSX2IP, ST14, ST6GALNAC4, ST7, STAC3, STAG2, STAMBP, STAR,
STARD10, STARD4, STARD7, STARD8, STAT5B, STAT6, STAU1, STAU2, STIM1, STK3, STK36, STK40, STMN4, STON2, STPG1, STRA6, STRC, STRN4, STT3A, STX12, STX1A, STX4, STXBP1, STXBP3, STYXL1,
SUCLA2, SULT2B1, SULT6B1, SUMO1, SUN1, SUN3, SUPT5H, SUSD1, SUSD4, SWI5, SYF2, SYN1, SYNE2, SYNJ1, SYNPO, SYT12, SYTL1, SYTL2, TAC1, TACC2, TACO1, TACR2, TAF10, TAF13, TAF1D,
TAFA2, TAGLN2, TAL1, TALDO1, TANGO2, TARS2, TBC1D1, TBC1D10A, TBC1D10B, TBC1D22A, TBC1D25, TBC1D5, TBCD, TBCE, TBL1X, TBPL1, TBX18, TCEA2, TCEAL8, TCEANC, TCF12, TCF4, TCF7, TCFL5, TCIRG1,
TCP11, TCP11L2, TCTN1, TDP1, TDP2, TEAD1, TEC, TECPR2, TEDC1, TEKT5, TENT4A, TERF2IP, TEX46, TF, TFAP2D, TFE3, TFEB, TFF1, TFPI2, TFRC, TGFB1, TGFBI, TGFBRAP1, TGIF1, TGIF2,
TGM5, THADA, THAP2, THAP8, THAP9, THBS2, THBS4, THEM6, THOC1, TIAM2, TICAM2, TIE1, TIMM21, TIMM50, TIMP1, TINAGL1, TINF2, TIPIN, TIPRL, TJAP1, TJP1, TJP3, TK2, TKFC, TLR1,
TLR6, TM2D1, TM4SF19, TMBIM1, TMC6, TMCC2, TMCC3, TMCO2, TMCO6, TMED1, TMED6, TMED7, TMEM100, TMEM105, TMEM109, TMEM116, TMEM120B, TMEM127, TMEM130, TMEM132A, TMEM143, TMEM144, TMEM156, TMEM160, TMEM161A,
TMEM161B, TMEM170A, TMEM18, TMEM181, TMEM183A, TMEM184A, TMEM192, TMEM198, TMEM205, TMEM209, TMEM217, TMEM253, TMEM259, TMEM273, TMEM39B, TMEM41B, TMEM51, TMEM59, TMEM63A, TMEM63B, TMEM65, TMEM97, TMIGD3, TMOD3, TMPPE,
TMPRSS11F, TMPRSS4, TNFAIP3, TNFRSF10B, TNFRSF10C, TNFRSF21, TNFRSF8, TNFRSF9, TNIK, TNK2, TNPO1, TNPO2, TNRC6A, TNRC6B, TNRC6C, TNS1, TNS3, TNXB, TOMM40, TOP1MT, TP53, TPBGL, TPD52L1, TPK1, TPM3,
TPM4, TPP1, TPST1, TRA2B, TRAC, TRAF2, TRAF3IP2, TRAJ7, TRAK1, TRAK2, TRAPPC1, TRAPPC14, TRAPPC3, TRBV10-3, TRBV20-1, TRBV30, TRGV5, TRIB1, TRIM2, TRIM27, TRIM29, TRIM34, TRIM39, TRIM5, TRIM54,
TRIM63, TRIM65, TRIM9, TRIO, TRIP12, TRIP4, TRIP6, TRPC4AP, TRPV2, TRPV3, TRUB2, TSC2, TSEN54, TSLIG1, TSPAN1, TSPAN10, TSPAN18, TSPAN4, TSPYL4, TSR1, TSR2, TTC1, TTC39A, TTC39C, TTC7B,
TTI2, TTLL1, TTPAL, TUBA1C, TUBA4A, TUBA4B, TUBAL3, TUBB2A, TUBB3, TUBD1, TUBGCP3, TUSC3, TWF2, TXN, TXNDC15, TXNIP, TXNL1, TXNRD2, UBA5, UBA6, UBAC2, UBALD1, UBAP1, UBC, UBE2B,
UBE2H, UBE2V1, UBLCP1, UBP1, UBR1, UBR3, UBR4, UBR5, UBXN10, UBXN11, UBXN4, UBXN6, UCHL5, UCKL1, UCN2, UFM1, UGDH, UIMC1, ULBP2, UMPS, UNC13D, UNC5CL, UNKL, UPP1, UQCRH,
UQCRQ, URM1, UROD, USF1, USO1, USP10, USP14, USP2, USP3, USP34, USP35, USP36, USP39, USP45, USP53, USP54, USP7, UTP11, UTP25, UTP4, VAC14, VAMP2, VAMP4, VAPA, VARS1,
VARS2, VASP, VAT1, VCP, VILL, VIM, VMP1, VOPP1, VPS25, VPS39, VPS51, VRK3, VTA1, VTCN1, VWA1, VWA5A, VWA5B2, VXN, WASF2, WBP1, WDR1, WDR12, WDR19, WDR26, WDR37,
WDR4, WDR43, WDR45, WDR59, WDR62, WDR7, WDR77, WDR81, WEE1, WFDC1, WFDC3, WHRN, WNK4, WNT3, WRAP53, WSB2, WT1, XIRP1, XPC, XPNPEP1, XPNPEP2, XPO6, XPOT, XRCC1, XRRA1,
XYLT1, YAP1, YBX3, YES1, YIF1B, YIPF1, YJU2B, YKT6, YOD1, YPEL3, YPEL4, YPEL5, YTHDC1, YTHDC2, YTHDF2, YTHDF3, YWHAG, YWHAZ, ZBED5, ZBED8L, ZBP1, ZBTB17, ZBTB2, ZBTB35, ZBTB37,
ZBTB38, ZBTB43, ZBTB47, ZBTB49, ZC3H12A, ZC3H12D, ZC3H4, ZCCHC7, ZCCHC8, ZDHHC14, ZDHHC4, ZDHHC5, ZEB1, ZEB2, ZFP91, ZFP91-CNTF, ZFR, ZFYVE16, ZFYVE27, ZGLP1, ZKSCAN1, ZKSCAN3, ZMYM6, ZMYND10, ZMYND8,
ZNF138, ZNF165, ZNF175, ZNF182, ZNF217, ZNF235, ZNF25, ZNF260, ZNF266, ZNF274, ZNF280A, ZNF280D, ZNF3, ZNF326, ZNF382, ZNF438, ZNF449, ZNF48, ZNF512, ZNF513, ZNF517, ZNF526, ZNF564, ZNF586, ZNF587B,
ZNF593, ZNF608, ZNF623, ZNF638, ZNF668, ZNF674, ZNF7, ZNF709, ZNF74, ZNF75D, ZNF76, ZNF764, ZNF77, ZNF771, ZNF775, ZNF821, ZNF846, ZNF862, ZNF888, ZP3, ZSCAN25, ZSCAN31, ZSCAN9, ZSWIM5, ZYX,
ZZEF1
